# Proliferative vitreoretinopathy

Organism: Homo sapiens
Source: DisGeNET, all sources
Class: Disease or Syndrome

Score 0.3 or more (2):
CAPN5 LRP5

Score below 0.1, mostly text-mined (140):
IL6, TGFB1, TGFB2, MDM2, TNF, VEGFA, EGF, CXCL8, PIK3CG, TP53, HGF, PIK3CA, PIK3CB, PIK3CD, FN1, LTA, RPE, CCL2, SMN1, SMN2, CSF2, DCN, EDN1, EDNRB, F2R,
FGF2, MTOR, GFAP, CXCL1, IL1B, LGALS1, SMAD7, PVR, TGM2, POSTN, MALAT1, ABCA4, ADM, AMD1, AMD1P2, ANGPT2, APC, APOA1, BAX, CCND1, BCL2, BMP4, BMP7, CASP3, CAV1,
CD44, CDK2, CDKN1A, CRX, CCN2, CTSS, ACE, HBEGF, EDA, EGFR, EMP2, EPRS1, FBL, ETS1, F2, F10, FGFR1, FMOD, FOS, GP1BA, GSK3B, HPRT1, HSPA4, IFNB1, IFNG,
IGFBP6, IL2, IL6ST, CXCR2, IL10, IL13, ILK, ITGA5, KDR, KNG1, LGALS3, LOX, LRP1, MAP1B, MECP2, MMP2, NFKB1, GNE, NRAS, OTX1, OTX2, SERPINE1, PCNA, PDGFRB, PGF,
ABCB1, PLAT, PLG, PRKCA, PTN, PTX3, RBP4, REN, ROBO1, RPS6, CCL19, CXCL12, STAT3, TAC1, TIMP1, TIMP3, TNFRSF1B, TP53BP2, TYR, TYRP1, PLA2G6, TNFRSF25, TNFSF10, NR1I2, LRPPRC,
YAP1, CD226, CCL27, GREM1, HPGDS, GAL, SLC12A9, SLC52A2, TCHP, DMBX1, TTC36, PWAR1, MIR182, MIR204, MIR21

UMLS: C0242852
